Organism: Mus musculus
Source: miEAA, miRPathDB GO Biological process mature

microRNAs (11):
- mmu-miR-133a-3p
- mmu-miR-133b-3p
- mmu-miR-153-3p
- mmu-miR-1843a-5p
- mmu-miR-28a-5p
- mmu-miR-3058-5p
- mmu-miR-3109-3p
- mmu-miR-324-5p
- mmu-miR-503-5p
- mmu-miR-5128
- mmu-miR-708-5p

microRNA set: organ growth
